ZC3H8 (zinc finger CCCH-type containing 8)
Homo sapiens, TransmiR v3, ChIP-seq

Level 1: binding at a predicted promoter (5):
hsa-mir-12136, hsa-mir-4263, hsa-mir-5087, hsa-mir-6077, hsa-mir-8089

Level 2: binding at a promoter supported by high-throughput data (2):
hsa-mir-6816, hsa-mir-4485
